# MP:0006207 embryonic lethality during organogenesis

Organism: Mus musculus
Source: Enrichr library MGI Mammalian Phenotype 2017
Set type: genes associated with a phenotype

Genes (15):
- Acaca (acetyl-Coenzyme A carboxylase alpha)
- Brap (BRCA1 associated protein)
- Capns1 (calpain, small subunit 1)
- Dbh (dopamine beta hydroxylase)
- Espl1 (extra spindle pole bodies 1, separase)
- Jag1 (jagged 1)
- L3mbtl2 (L3MBTL2 polycomb repressive complex 1 subunit)
- Lrpprc (leucine-rich PPR-motif containing)
- Mapk14 (mitogen-activated protein kinase 14)
- Notch1 (notch 1)
- Pkd1 (polycystin 1, transient receptor potential channel interacting)
- Raf1 (Raf1 proto-oncogene, serine/threonine kinase)
- Smad2 (SMAD family member 2)
- Tmem14c (transmembrane protein 14C)
- Wnt3 (WNT family member 3)
